Organism: Homo sapiens
Source: Enrichr library Rare Diseases GeneRIF ARCHS4 Predictions
Set type: genes associated with a disease
Resource: https://www.ncbi.nlm.nih.gov/gene/about-generif

Genes (200):
ABL1, ACIN1, ACTN1, ACTN4, ADAM9, ADD1, AFAP1, AFF4, AKT1, ANKRD52, AP2B1, AP3D1, APLP2, APP, ARHGAP21, ARHGAP35, ARHGEF11, ATN1, ATP13A3, ATP2C1, ATRN, ATXN7L3, B4GALNT4, B4GALT5, BCAR1,
BLTP2, CAMSAP2, CANX, CAPRIN1, CCAR2, CD276, CDC42BPB, CDC50A, CDK16, CHD4, CHST3, CLIC4, CLIP2, CLTC, CNOT12, CTNNA1, CTNNB1, CTNND1, CYFIP1, DAG1, DBN1, DCTN1, DDB1, DDR1, DENND5A,
DOCK1, DST, DVL3, DYNC1H1, DYNC1LI2, EIF4G1, EIF4G2, EPB41L2, EXOC7, EXT1, FAM168A, FAM168B, FBXL19, FBXW11, FKBP10, FLNA, FMNL2, FSCN1, FSTL1, FUBP3, GALNT2, GANAB, GCN1, GNB1, GOLM1,
GPC1, GPR107, GTF2I, GTF2IP4, GTF3C1, HDLBP, HNRNPK, HNRNPU, HNRNPUL1, HTT, HUWE1, ILF3, IPO7, ITGB1, KDM3B, KDM5C, KHSRP, KIF1B, KIF5B, KIRREL1, LAMB1, LAMB2, LAMC1, LAMP1, LLGL1,
LMNB2, LRP1, MACF1, MAP4, MAP4K4, MEGF8, MLEC, MPRIP, MPZL1, MRC2, MTCL2, MYH9, MYOF, NACC1, NACC2, NCKAP1, NCOR2, NDST1, NEO1, NFE2L1, NIBAN2, NLGN2, NOMO1, NOTCH2, NUMA1,
PAFAH1B1, PANK3, PCDHGC3, PHRF1, PIP5K1A, PKM, PLCB3, PLCG1, PLXNA1, PLXNB2, POLR2A, PRPF8, PRRC2A, PRRC2B, PTK7, PTMS, PTPN11, PTPRK, PTPRS, RAD23B, RALGAPB, RBM15B, RCN1, RNF40, SBF1,
SCARA3, SCARB2, SCRN1, SEC16A, SEC61A1, SELENON, SEPTIN2, SERPINH1, SH3BP4, SH3PXD2B, SKI, SLC39A7, SMARCD1, SMG5, SNRNP200, SPAG9, SPTAN1, SPTBN1, SREBF2, STRN4, SUPT6H, TAOK2, TBC1D9B, TCF20, TEAD1,
TJP1, TM9SF3, TMEM63B, TNPO1, TNPO2, TPM4, TRIO, TRIP12, TRRAP, TTYH3, UBA1, UBE2H, UBQLN1, USP22, USP5, VAV2, VCP, VIM, WDFY3, WNK1, YKT6, YWHAG, ZC3H7B, ZDHHC5, ZNF664

Gene list: Spinal cord neoplasm
